GO term: phosphatidylinositol 3-kinase binding
Species: Bos taurus
Database: Gene Ontology annotations
Description: Binding to a phosphatidylinositol 3-kinase, any enzyme that catalyzes the addition of a phosphate group to an inositol lipid at the 3' position of the inositol ring.
Identifier: GO:0043548
Synonyms: phosphoinositide 3-kinase binding; PI3K binding
Parent terms: is a protein binding
Child terms with annotated genes: phosphatidylinositol 3-kinase regulatory subunit binding (4); phosphatidylinositol 3-kinase catalytic subunit binding (1)
Aspect: molecular function
Evidence codes: IBA biological aspect of ancestor; IEA electronic annotation; IPI physical interaction; ISS sequence or structural similarity

Genes annotated directly (4):
- PIK3R1 (phosphoinositide-3-kinase regulatory subunit 1): enables, IPI with PIK3CA PMID:1322797
- BECN1 (beclin 1): enables, IBA
- IGF1R (insulin like growth factor 1 receptor): enables, IEA; ISS
- BECN2 (beclin 2): enables, IBA

Genes annotated directly: enables, IEA (8):
- LCK (LCK proto-oncogene, Src family tyrosine kinase)
- IRS2 (insulin receptor substrate 2)
- TYRO3 (TYRO3 protein tyrosine kinase)
- INSRR (insulin receptor related receptor)
- HCST (hematopoietic cell signal transducer)
- CORO1A (coronin 1A)
- IRS1 (insulin receptor substrate 1)
- INSR (insulin receptor)

Further genes annotated to more specific terms (5):
- FBXL2 (F-box and leucine rich repeat protein 2)
- GSN (gelsolin)
- PIK3R2 (phosphoinositide-3-kinase regulatory subunit 2)
- PTPN13 (protein tyrosine phosphatase non-receptor type 13)
- SACK1A (scaffolding CK1 anchoring protein A)
